microRNA: cfa-miR-324
Species: Canis lupus familiaris
Database: miRDB v6.0
Method: targets predicted by MirTarget, scored from 50 to 100; a score above 80 is most likely real

Predicted targets, score 80 to 90 (16):
- ABRAXAS2 (abraxas 2, BRISC complex subunit)
- TOLLIP (toll interacting protein)
- MGAT3 (beta-1,4-mannosyl-glycoprotein 4-beta-N-acetylglucosaminyltransferase)
- TMEM135 (transmembrane protein 135)
- ADCK2 (aarF domain containing kinase 2)
- CAND2 (cullin associated and neddylation dissociated 2 (putative))
- ADGRF5 (adhesion G protein-coupled receptor F5)
- TMCC1 (transmembrane and coiled-coil domain family 1)
- MAP4K3 (mitogen-activated protein kinase kinase kinase kinase 3)
- PRKCG (protein kinase C gamma)
- PBX1 (PBX homeobox 1)
- SEPTIN3 (septin 3)
- NEFL (neurofilament light chain)
- CAMKV (CaM kinase like vesicle associated)
- MEOX1 (mesenchyme homeobox 1)
- UBE2G2 (ubiquitin conjugating enzyme E2 G2)

Predicted targets, score 90 to 100 (4):
- FIGNL1 (fidgetin like 1)
- DAPK2 (death associated protein kinase 2)
- CRACR2A (calcium release activated channel regulator 2A)
- AP1G1 (adaptor related protein complex 1 subunit gamma 1)

Transcript models since retired from RefSeq, score 80 or more (20):
XM_014121646, XM_014121574, XM_005637276, XM_014121572, XM_005630374, XM_014121569, XM_014121575, XM_014108552, XM_014121570, XM_541432, XM_849125, XM_014117349, XM_005627658, XM_014108549, XM_014120352, XM_003434181, XM_014121576, XM_014117718, XM_545786, XM_005630373
